Organism: Mus musculus
Source: miEAA, miRTarBase mature

microRNAs (1):
mmu-miR-3473c

microRNA set: Slc26a2
